# oef-1 (C2H2-type domain-containing protein)

Organism: Caenorhabditis elegans
Source: TFLink, small- and large-scale evidence

Targets (898):
kvs-3, atm-1, ehbp-1, act-2, rpl-10a, cpsf-1, ccch-3, cey-3, emb-1, xpo-3, rad-54.L2, tofu-6, agt-2, hop-1, snpc-3.1, ubr-5, lsm-1, fib-1, cav-2, prmt-5, egg-4, egg-3, rps-16, dad-1, rpl-36A,
plin-1, pas-5, nuo-1, orc-5, pabp-2, dhs-8, gpa-1, mdf-2, mtrr-1, clec-79, usp-48, ndc-80, cyc-2.1, bir-1, ima-2, mac-1, dsl-3, pgam-5, mrpl-55, gst-27, tofu-1, gfat-1, rpn-5, wht-3, dnj-13,
skr-18, lmd-1, rps-3A, him-19, snpc-3.2, imb-3, rocf-1, szy-20, dhc-1, taf-6.1, gtf-2H3, rps-24, ant-1.1, eif-3.C, enu-3.3, nop-1, lst-4, egg-6, mrpl-36, ile-1, thoc-3, psr-1, trap-3, coh-4, crld-1,
fbxa-211, eif-2Bbeta, efl-1, nol-10, acs-13, idhg-1, frg-1, sly-1, rme-2, mcm-4, scav-3, unc-85, srz-97, dnj-28, slc-25A42, rsp-6, htz-1, syp-4, sin-3, klp-16, rps-6, mrpl-45, chmp-7, ucr-11, ash-2,
pph-4.1, rpa-1, lig-1, clpp-1, trx-4, rps-4, imp-3, rde-10, rpl-36, ahsa-1, act-3, vars-1, sdz-1, vps-37, set-26, lin-53, mcm-5, tim-1, sor-3, cey-2, spn-4, thoc-7, ddx-23, cdc-48.1, sld-2,
such-1, zyg-9, zen-4, his-1, eef-1A.1, irld-18, supr-1, hrde-4, rps-11, pgk-1, mask-1, syp-3, cdd-2, sco-1, spe-45, slc-25A32, pcrg-1, alg-5, ect-2, hmg-20, secs-1, uri-1, phip-1, rps-15A, mrpl-40,
lab-1, sms-3, mrpl-49, sgo-1, cpg-4, mex-6, cec-5, kel-3, maph-1.2, skpt-1, puf-5, mcu-1, puf-11, rpl-5, nmat-2, pptr-1, unc-40, rbm-39, eri-5, dnsn-1, xpf-1, paqr-1, let-607, rpl-14, tbcd-1,
plk-1, urm-1, chat-1, nfx-1, ekl-7, ostf-4, ani-2, wrt-3, cyb-2.1, egg-5, sam-4, ari-1.4, wdr-46, haf-3, sygl-1, mel-46, chl-1, rpl-22, vps-60, zipt-9, rpl-7A, afmd-2, mcrs-1, isw-1, ran-5,
far-4, mtcu-2, scm-1, mdt-18, evl-14, mex-1, snpc-3.4, cept-2, taf-11.3, ears-2, rpl-41.2, cyb-2.2, mtr-4, hsp-60, rpl-17, smn-1, icp-1, daz-1, nxf-1, otub-2, ppw-1, lgg-3, drr-2, epg-9, ima-1,
syp-5, gasr-8, syf-2, nos-2, rga-3, bath-29, srd-17, byn-1, car-1, seip-1, kap-1, his-3, cpt-2, spd-1, lsl-1, rpn-1, act-1, memb-2, lact-3, lin-38, iff-1, rpl-18A, nog-1, aakg-5, spd-5,
glh-1, mccc-1, larp-5, nhr-47, syp-6, glh-4, mon-2, gpr-2, pst-2, tmed-10, bmk-1, clec-104, zhp-2, csr-1, scc-2, exo-3, top-2, smr-1, sec-61.B, vha-1, cin-4, mesp-1, mdt-19, hxk-2, pgl-2,
vamp-7, pash-1, cct-5, spe-48, gcy-35, ubq-2, crn-1, vig-1, nhr-255, hat-1, spe-39, rsl-24D1, col-2, cnk-1, rpl-28, usp-3, pop-1, fbxc-43, mom-2, madf-8, rnr-1, gei-14, gon-14, ave-1, rab-30,
xrep-4, icd-2, cyb-1, gfat-2, mcm-2, fil-1, fipr-17, taf-9, cup-14, taf-10, gmn-1, cct-1, eif-3.J, oma-2, athp-1, sna-2, tag-151, klp-15, nola-3, reps-1, hsp-110, lgc-11, ceh-92, ulp-1, rpac-19,
ntl-4, ire-1, rpl-24, kap, pcaf-1, cdc-6, attf-6, dpm-3, jmjd-4, fbxa-215, cdk-1, catp-8, rpb-5, magu-1, swp-1, fip-1, rpl-37A, vps-51, hsp-90, cJTB-like, rbm-3.1, unc-11, rab-7, mrps-17, scc-1,
tin-9.2, wapl-1, cas-2, ntl-11, mec-6, snrp-200, znf-598, dcs-1, nrde-2, nra-2, mei-2, usp-39, hpo-19, enu-3.6, rfp-1, app-1, spe-5, rps-13, deps-1, gln-6, gcy-33, ztf-3, fust-1, nspc-17, cdt-2,
vps-33.1, gfm-1, lev-9, col-63, rec-8, metl-1, rpc-2, hcp-1, bath-30, pid-5, apb-1, btbd-10, cdc-5L, spat-1, kin-14, smc-3, ran-1, unc-50, mom-4, txdc-9, umps-1, cyld-1, tbb-1, exos-1, dut-1,
mom-1, gskl-2, npp-7, zipt-11, col-72, rpl-26, nfi-1, srh-269, cpna-3, gld-1, spat-2, arf-6, unc-132, cpi-1, hgrs-1, rpn-3, his-48, rpi-2, ttr-55, nono-1, pqn-71, tipn-1, rps-3, rheb-1, npp-8,
aman-2, prp-8, eel-1, ddp-1, ubq-1, sql-1, nol-6, fbxb-58, rfc-4, rmh-1, wve-1, sod-2, ppfr-1, gyg-2, lsy-22, fbxa-106, rps-28, tos-1, twk-21, tomm-20, imb-1, wrb-1, rack-1, pak-2, pygl-1,
ham-3, epg-8, algn-6, dli-1, rnt-1, ndk-1, col-38, cox-6B, rpoa-2, fcd-2, sec-24.1, rpl-23, fbxa-197, dcn-1, lin-35, csc-1, sqv-3, nos-3, mev-1, trap-1, sqv-8, mtx-1, ppw-2, tasp-1, lig-4,
rpb-11, sre-23, lin-7, mdt-22, sas-7, zhp-1, lgc-52, hmg-3, slc-9B.2, epg-6, ekl-4, asfl-1, klp-18, gpap-1, wip-1, acbp-5, tyr-3, eif-3.B, msh-5, dot-1.1, ins-37, ran-2, rpn-9, vha-18, cyp-43A1,
ugt-12, plrg-1, mvb-12, sun-1, clsp-1, mog-4, ptc-1, npp-6, rpl-3, chst-1, tars-1, spe-15, swsn-3, zip-4, ppk-2, him-5, hal-3, mrps-16, emc-2, rps-12, larp-1, ubxn-1, smc-4, uba-5, dpy-30,
asb-1, maoc-1, crh-1, mrps-28, cls-2, cyk-7, dsb-2, pafo-1, svh-1, xnd-1, pos-1, glp-1, fbxb-85, ify-1, imb-2, clec-53, prcc-1, tpxl-1, vps-15, smg-8, nefr-1, itsn-1, tag-115, madf-11, rpa-2,
mafr-1, unc-31, mrck-1, fre-1, lin-9, akap-17A, ztf-15, trcs-1, rnh-2, tmem-107, clec-57, mlcd-1, rgr-1, ksr-2, cdc-37, suf-1, ifet-1, clec-126, spcs-2, enu-3.1, xpa-1, pqn-53, rsr-1, glh-2, cap-2,
sqd-1, snr-4, daf-10, prp-19, elac-2, teg-4, gpd-4, gmps-1, inx-7, cdc-73, mex-3, clec-88, ubc-16, cogc-2, cox-6A, tba-2, mig-5, dnj-15, mrpl-37, rnp-8, kbp-4, ints-4, fars-3, phm-2, rtfo-1,
vps-32.1, cpf-2, mut-15, lep-2, ltd-1, znfx-1, rpl-29, rpn-2, bath-42, nasp-1, pigk-1, acin-1, fbxa-140, spg-20, zyg-1, mpz-3, twk-45, wwp-1, chaf-2, tag-209, acbp-6, tre-1, ttr-53, nol-58, eif-2Bgamma,
dnj-11, tufm-2, cids-2, cutl-23, exoc-7, fbxc-23, dnj-12, ints-5, mrps-18.C, nstp-10, lr, ift-43, nkcc-1, mek-5, rps-21, hcp-3, hmg-12, sdhd-1, cyn-3, rbc-2, aipl-1, mrpl-15, rbg-2, cpf-1, snx-13,
pola-1, mrpl-23, nemp-1, lin-23, rps-14, rpl-38, acdh-13, pqn-20, puf-7, klp-7, ssb-1, cash-1, ell-1, nduf-9, aspm-1, sep-1, set-16, riok-3, toca-2, rab-18, atx-2, map-1, ivph-3, hrpr-1, dld-1,
rmd-1, prom-1, mzt-1, rpl-15, mex-5, copb-2, bmy-1, nud-1, cpz-1, par-3, pcn-1, rps-10, rpsa-1, ubc-7, lsy-13, hrpk-1, gln-5, icd-1, ppm-2, atp-1, unc-45, cfim-1, rgs-5, nuo-4, cct-8,
his-2, fbxa-108, coh-3, cyb-3, slc-30A9, ccdc-47, eef-2, lin-3, pie-1, dvc-1, cks-1, ubc-6, gpi-1, unc-69, abcf-2, hsp-4, imp-1, hecw-1, pgl-3, sgt-1, pigq-1, oef-1, ubxn-6, npp-3, daf-25,
cpar-1, ubr-4, rplp-1, npp-4, yars-2, icln-1, iars-2, bath-44, tbc-9, ribo-1, rps-26, polh-1, oma-1, hrpu-1, gpd-1, rod-1, rpl-35, cor-1, gls-1, pid-3, acdh-12, ssna-1, chp-1, tba-1, rsa-2,
rae-1, perm-1, egg-1, rpl-21, ska-3, pdhk-2, atp-2, mca-3, pig-1, pole-1, dnj-9, rict-1, pmp-3, nasp-2, jtr-1, pfd-3, coa-7, cox-5A, rsp-5, atg-7, chs-1, aps-3, pus-1, tag-280, aka-1,
rab-5, lin-5, rbm-7, vps-39, gex-3, rps-15, cnt-1, coa-5, knl-3, cox-5B, try-3, chk-2, prmt-9, sec-15, swsn-2.2, rps-25, rpl-19, pck-2, hpo-29, czw-1, xrn-2, nhr-142, algn-13, fbxc-44, spd-2,
ivd-1, rpn-6.1, rps-23, nipa-1, jhdm-1, nfm-1, exos-4.1, cpg-1, daf-2, pcbd-1, heri-1, smo-1, rpb-12, cul-4, tat-3, arid-1, bag-1, rps-9, sas-4, ubh-4, pkd-2, aly-2, puf-3, npp-21, tbg-1,
hsr-9, par-2, cku-70, gtsf-1, snt-2, spk-1, gsr-1, tbcc-1, ubl-5, pptr-2, let-99, dtmk-1, mpz-5, rbg-3, eif-1.A, rnp-6, rib-2, har-1, hsp-1, rpl-6, glh-3, twk-5, syp-2, hcp-4, set-9,
ruvb-1, ymel-1, rps-29, gld-3, smg-9, mrg-1, tctn-1, atfs-1, rpl-13, atg-4.1, rps-19, pld-1, hex-3, ife-3, dnj-19, str-206, cdk-9, mrpl-32, ttc-7, attf-3, mans-1, wago-4, epc-1, zwl-1, hsb-1,
pro-1, rfc-1, set-21, rps-17, bcs-1, prde-1, pbs-1, lea-1, clu-1, sri-5, tag-30, ztf-8, cpg-2, sec-61.G, smu-2, atad-3, snr-3, rps-20, fbxa-90, cox-16, egl-30, gld-2, tag-281
